# DNA translocase activity

Organism: Caenorhabditis elegans
Source: Gene Ontology annotations
Aspect: molecular function
Evidence codes: IBA biological aspect of ancestor

Generation of movement along a single- or double-stranded DNA molecule, driven by ATP hydrolysis.

Genes annotated directly (2):
- rad-54.B (DNA repair and recombination protein RAD54-like): enables, IBA
- rad-54.L (DNA repair and recombination protein RAD54-like): enables, IBA

Identifier: GO:0015616
Parent terms: is a ATP-dependent activity, acting on DNA
